GO term: morphogenesis of an epithelium
Species: Canis lupus familiaris
Database: Gene Ontology annotations
Description: The process in which the anatomical structures of epithelia are generated and organized. An epithelium consists of closely packed cells arranged in one or more layers, that covers the outer surfaces of the body or lines any internal cavity or tube.
Identifier: GO:0002009
Synonyms: epithelium morphogenesis
Parent terms: is a tissue morphogenesis; part of epithelium development
Child terms with annotated genes: morphogenesis of a polarized epithelium (16); morphogenesis of an epithelial sheet (20); morphogenesis of an endothelium (3); morphogenesis of embryonic epithelium (28); morphogenesis of follicular epithelium (1); epidermis morphogenesis (10); convergent extension (2); epithelial tube morphogenesis (76); morphogenesis of an epithelial fold (2); dichotomous subdivision of an epithelial terminal unit (1); prostate gland epithelium morphogenesis (1); morphogenesis of a branching epithelium (26); renal vesicle morphogenesis (7); nephron epithelium morphogenesis (23); thymus epithelium morphogenesis (2)
Aspect: biological process
Evidence codes: IBA biological aspect of ancestor; IEA electronic annotation

Genes annotated directly (3):
- RIPK4 (receptor interacting serine/threonine kinase 4): involved in, IEA
- LAMA1 (laminin subunit alpha 1): involved in, IEA
- VCL (vinculin): involved in, IEA

Genes annotated directly: involved in, IBA (21):
KRT27, KRT10, KRT20, KRT39, KRT32, KRT41, KRT33B, KRT25, KRT38, KRT14, KRT26, GREB1, KRT40, KRT35, KRT34, KRT31, KRT9, KRT37, KRT28, KRT23, KRT24

Genes annotated directly: involved in, IBA; IEA (5):
SOX9, SOX10, SOX8, DAG1, KRT12

Further genes annotated to more specific terms (117):
GATA4, VASP, TBX18, DVL1, NHERF1, HBEGF, PRICKLE1, ITGA5, A0A8I3RV69, NRARP, SEMA4C, KIF26B, SOX17, AIRE, DLX3, WDR1, MESP1, CD44, SIX2, PDPN, CTSH, DDR1, CDC42, PKHD1, DNAAF1,
TBX20, IRX3, HS3ST3A1, NPHP3, IFT54, TGFB1, RALA, CELSR1, LRG1, PLA2G10, TGFB2, BTBD7, MET, WNK4, SMO, NPHP1, ARHGAP35, TOR1A, EDNRA, CCDC40, LHX1, TGFBR2, MKS1, PAX8, RHBDF2,
ENG, LUZP1, OPHN1, SLIT2, KDR, GDF2, DNAAF19, PKD2, FOXN1, KLK14, MTHFD1L, FLRT3, NOTCH2, ARHGAP24, ASB2, TIE1, COL4A1, ZDHHC7, LOC609612, NOG, RHOB, GDNF, SEMA3E, FGF1, GATA3,
WNT10A, HES5, OSR1, CTNNB1, PODXL, GRHL3, SFRP2, PERP, WNT11, FGF10, LOC489516, ACVR1, WT1, IHH, PLET1, RHOA, RAB10, SOX11, PHACTR4, BMP4, TBX2, SALL1, SH3BP1, LGR4, KDF1,
GREM1, INTU, NOTCH1, BRSK1, BCL2, DVL2, FOXH1, RASIP1, PDCD10, BMP7, CAMSAP3, DLL4, BCL10, EPHA2, MYO9A, PALS1, SYNE4
